Cell type: Myeloid cell, Skin, Cutaneous Squamous Cell Carcinoma
Species: Homo sapiens
Database: CellMarker 2.0
Cell Ontology: CL:0000763
Papers: The CD200-CD200R Axis Promotes Squamous Cell Carcinoma Metastasis via Regulation of Cathepsin K. Cancer research 2021 (PMID 34183355)
Tissue: Skin
Condition: Cutaneous Squamous Cell Carcinoma

Marker genes (2):
- CD200R1 (CD200 receptor 1): experiment (PMID 34183355)
- ITGAM (integrin subunit alpha M): experiment (PMID 34183355)
